# ear

Organism: Homo sapiens
Source: Harmonizome dataset GeneRIF Biological Term Annotations
Set type: biological term
Association: gene-biological term associations from literature-supported statements describing functions of genes
Measurement: association by literature curation

The organ of hearing. (BRENDA Tissue and Enzyme Source Ontology, BTO_0000368)

Genes (103):
- AQP4 (aquaporin 4)
- CIB2 (calcium and integrin binding family member 2)
- SLC26A4 (solute carrier family 26 member 4)
- MYO6 (myosin VI)
- PGR (progesterone receptor)
- FLG (filaggrin)
- MIF (macrophage migration inhibitory factor)
- OTOGL (otogelin like)
- SGK3 (serum/glucocorticoid regulated kinase family member 3)
- PGA5 (pepsinogen A5)
- POU3F4 (POU class 3 homeobox 4)
- NTF3 (neurotrophin 3)
- SLC12A7 (solute carrier family 12 member 7)
- BPIFA1 (BPI fold containing family A member 1)
- MT-TL1 (mitochondrially encoded tRNA leucine 1 (UUA/G))
- GNAI3 (G protein subunit alpha i3)
- PTPRD (protein tyrosine phosphatase receptor type D)
- GRM8 (glutamate metabotropic receptor 8)
- CDKN2A (cyclin dependent kinase inhibitor 2A)
- CFTR (CF transmembrane conductance regulator)
- PGF (placental growth factor)
- VHL (von Hippel-Lindau tumor suppressor)
- DCLK1 (doublecortin like kinase 1)
- MAP2K1 (mitogen-activated protein kinase kinase 1)
- PKD1 (polycystin 1, transient receptor potential channel interacting)
- DEFB4A (defensin beta 4A)
- HIF1A (hypoxia inducible factor 1 subunit alpha)
- NOS2 (nitric oxide synthase 2)
- RECK (reversion inducing cysteine rich protein with kazal motifs)
- TLR5 (toll like receptor 5)
- MUC4 (mucin 4, cell surface associated)
- IL1R2 (interleukin 1 receptor type 2)
- GJB2 (gap junction protein beta 2)
- CCND1 (cyclin D1)
- IL17A (interleukin 17A)
- TMC1 (transmembrane channel like 1)
- TCN1 (transcobalamin 1)
- AVP (arginine vasopressin)
- EGF (epidermal growth factor)
- PDE4A (phosphodiesterase 4A)
- WHRN (whirlin)
- MSRB3 (methionine sulfoxide reductase B3)
- MUC5AC (mucin 5AC, oligomeric mucus/gel-forming)
- BSND (barttin CLCNK type accessory subunit beta)
- TFAP2A (transcription factor AP-2 alpha)
- TLR2 (toll like receptor 2)
- BIRC5 (baculoviral IAP repeat containing 5)
- CTSL (cathepsin L)
- TLR4 (toll like receptor 4)
- CMIP (c-Maf inducing protein)
- EGFR (epidermal growth factor receptor)
- BDNF (brain derived neurotrophic factor)
- TOMM20 (translocase of outer mitochondrial membrane 20)
- TBC1D24 (TBC1 domain family member 24)
- MUC5B (mucin 5B, oligomeric mucus/gel-forming)
- SRC (SRC proto-oncogene, non-receptor tyrosine kinase)
- MAP2K2 (mitogen-activated protein kinase kinase 2)
- AQP1 (aquaporin 1 (Colton blood group))
- HMX2 (H6 family homeobox 2)
- EREG (epiregulin)
- KCNJ10 (potassium inwardly rectifying channel subfamily J member 10)
- KEAP1 (kelch like ECH associated protein 1)
- RELA (RELA proto-oncogene, NF-kB subunit)
- IL10 (interleukin 10)
- TMIE (transmembrane inner ear)
- CD3D (CD3 delta subunit of T-cell receptor complex)
- PLCB4 (phospholipase C beta 4)
- MUC19 (mucin 19, oligomeric (gene/pseudogene))
- AVPR2 (arginine vasopressin receptor 2)
- LHX3 (LIM homeobox 3)
- MASP1 (MBL associated serine protease 1)
- POU4F3 (POU class 4 homeobox 3)
- MYO7A (myosin VIIA)
- SHH (sonic hedgehog signaling molecule)
- TNFSF11 (TNF superfamily member 11)
- MMP9 (matrix metallopeptidase 9)
- TGFB1 (transforming growth factor beta 1)
- COCH (cochlin)
- CHD7 (chromodomain helicase DNA binding protein 7)
- VWA1 (von Willebrand factor A domain containing 1)
- RNASE3 (ribonuclease A family member 3)
- EDNRA (endothelin receptor type A)
- TJP2 (tight junction protein 2)
- SLC4A11 (solute carrier family 4 member 11)
- MKI67 (marker of proliferation Ki-67)
- HMX3 (H6 family homeobox 3)
- AQP2 (aquaporin 2)
- RIPOR2 (RHO family interacting cell polarization regulator 2)
- IL1A (interleukin 1 alpha)
- CD151 (CD151 molecule (Raph blood group))
- VEGFA (vascular endothelial growth factor A)
- IFNG (interferon gamma)
- FGF3 (fibroblast growth factor 3)
- AKT1 (AKT serine/threonine kinase 1)
- SLC26A5 (solute carrier family 26 member 5)
- SGK1 (serum/glucocorticoid regulated kinase 1)
- FOXI1 (forkhead box I1)
- CD34 (CD34 molecule)
- PRKRA (protein activator of interferon induced protein kinase EIF2AK2)
- FGFR3 (fibroblast growth factor receptor 3)
- PGC (progastricsin)
- SPEF1 (sperm flagellar and cilia associated 1)
- AP1G1 (adaptor related protein complex 1 subunit gamma 1)
